rabies
Homo sapiens, Rat Genome Database disease ontology annotations

A viral infectious disease that results in inflammation located in brain or located in spinal cord, has material basis in viruses in the genus Lyssavirus, which are transmitted by bite of an infected animal, or transmitted by contact of mucous membranes with saliva of an infected animal. The infection has symptom fever, has symptom headache, has symptom prickling or itching sensation at the site of bite, has symptom anxiety, has symptom confusion, has symptom agitation, has symptom delirium, has symptom difficulty swallowing, has symptom hydrophobia, and has symptom paralysis. Most human cases of rabies are caused by the Rabies virus (Lyssavirus rabies) transmitted from dogs.

Identifier: DOID:11260
Synonyms: hydrophobia; lyssa
Parent terms: is a Rhabdoviridae Infections
Evidence codes: ISO sequence orthology

Genes annotated directly (4):
- CAMK2N1 (calcium/calmodulin dependent protein kinase II inhibitor 1): ISO PMID:17010311
- CD274 (CD274 molecule): ISO PMID:18490751
- NCAM1 (neural cell adhesion molecule 1): ISO PMID:9696812
- NEFH (neurofilament heavy chain): ISO PMID:29509660
